Organism: Homo sapiens
Source: MSigDB 2026.2.Hs, Human Phenotype Ontology

Members (103):
- BLK (BLK proto-oncogene, Src family tyrosine kinase)
- BBS4 (Bardet-Biedl syndrome 4)
- GPR101 (G protein-coupled receptor 101)
- INSR (insulin receptor)
- CEL (carboxyl ester lipase)
- CEP19 (centrosomal protein 19)
- BLM (BLM RecQ like helicase)
- IFT27 (intraflagellar transport 27)
- CIDEC (cell death inducing DFFA like effector c)
- SLC30A8 (solute carrier family 30 member 8)
- IL6 (interleukin 6)
- PAX4 (paired box 4)
- LMNA (lamin A/C)
- HNF1A (HNF1 homeobox A)
- BBS7 (Bardet-Biedl syndrome 7)
- CAV1 (caveolin 1)
- IRS2 (insulin receptor substrate 2)
- ADCY3 (adenylate cyclase 3)
- EIF2AK3 (eukaryotic translation initiation factor 2 alpha kinase 3)
- IGF1 (insulin like growth factor 1)
- NOTCH3 (notch receptor 3)
- TCF7L2 (transcription factor 7 like 2)
- LIPC (lipase C, hepatic type)
- ARL6 (ARF like GTPase 6)
- PLIN1 (perilipin 1)
- ENPP1 (ectonucleotide pyrophosphatase/phosphodiesterase 1)
- INS (insulin)
- SLC2A2 (solute carrier family 2 member 2)
- CD4 (CD4 molecule)
- WRN (WRN RecQ like helicase)
- PLAAT3 (phospholipase A and acyltransferase 3)
- HNF4A (hepatocyte nuclear factor 4 alpha)
- DBH (dopamine beta-hydroxylase)
- MKKS (MKKS centrosomal shuttling protein)
- TRIM32 (tripartite motif containing 32)
- LEMD2 (LEM domain nuclear envelope protein 2)
- IGF2BP2 (insulin like growth factor 2 mRNA binding protein 2)
- AIP (AHR interacting HSP90 co-chaperone)
- NSMCE2 (NSE2 SUMO ligase component of SMC5/6 complex)
- NPHP1 (nephrocystin 1)
- CYP19A1 (cytochrome P450 family 19 subfamily A member 1)
- XRCC4 (X-ray repair cross complementing 4)
- BBS1 (Bardet-Biedl syndrome 1)
- PPARG (peroxisome proliferator activated receptor gamma)
- KLF11 (KLF transcription factor 11)
- DCAF17 (DDB1 and CUL4 associated factor 17)
- LEP (leptin)
- GCK (glucokinase)
- HNF1B (HNF1 homeobox B)
- GPD2 (glycerol-3-phosphate dehydrogenase 2)
- SLC12A3 (solute carrier family 12 member 3)
- AKT2 (AKT serine/threonine kinase 2)
- PHLDB1 (pleckstrin homology like domain family B member 1)
- HSD11B1 (hydroxysteroid 11-beta dehydrogenase 1)
- LMNB2 (lamin B2)
- ERCC6 (ERCC excision repair 6, chromatin remodeling factor)
- RETN (resistin)
- ABCC8 (ATP binding cassette subfamily C member 8)
- AGPAT2 (1-acylglycerol-3-phosphate O-acyltransferase 2)
- IFT172 (intraflagellar transport 172)
- LEPR (leptin receptor)
- HMGA1 (high mobility group AT-hook 1)
- GRB10 (growth factor receptor bound protein 10)
- SDCCAG8 (SHH signaling and ciliogenesis regulator SDCCAG8)
- IFT74 (intraflagellar transport 74)
- NEUROD1 (neuronal differentiation 1)
- BBS5 (Bardet-Biedl syndrome 5)
- CFAP418 (cilia and flagella associated protein 418)
- PIK3R1 (phosphoinositide-3-kinase regulatory subunit 1)
- TTC8 (tetratricopeptide repeat domain 8)
- BBS12 (Bardet-Biedl syndrome 12)
- MTNR1B (melatonin receptor 1B)
- KCNJ11 (potassium inwardly rectifying channel subfamily J member 11)
- ZMPSTE24 (zinc metallopeptidase STE24)
- BBS2 (Bardet-Biedl syndrome 2)
- LIPE (lipase E, hormone sensitive type)
- PPP1R3A (protein phosphatase 1 regulatory subunit 3A)
- MKS1 (MKS transition zone complex subunit 1)
- BSCL2 (BSCL2 lipid droplet biogenesis associated, seipin)
- CLCNKB (chloride voltage-gated channel Kb)
- APPL1 (adaptor protein, phosphotyrosine interacting with PH domain and leucine zipper 1)
- BBS9 (Bardet-Biedl syndrome 9)
- BBS10 (Bardet-Biedl syndrome 10)
- PCYT1A (phosphate cytidylyltransferase 1A, choline)
- LZTFL1 (leucine zipper transcription factor like 1)
- SCAPER (S-phase cyclin A associated protein in the ER)
- MFN2 (mitofusin 2)
- PDX1 (pancreatic and duodenal homeobox 1)
- IRS1 (insulin receptor substrate 1)
- IRF4 (interferon regulatory factor 4)
- SLC5A2 (solute carrier family 5 member 2)
- CEP290 (centrosomal protein 290)
- MICU1 (mitochondrial calcium uptake 1)
- SCLT1 (sodium channel and clathrin linker 1)
- MAPK8IP1 (mitogen-activated protein kinase 8 interacting protein 1)
- WDPCP (WD repeat containing planar cell polarity effector)
- POLD1 (DNA polymerase delta 1, catalytic subunit)
- BBIP1 (BBSome interacting protein 1)
- ALMS1 (ALMS1 centrosome and basal body associated protein)
- PTPN1 (protein tyrosine phosphatase non-receptor type 1)
- PMM2 (phosphomannomutase 2)
- CAVIN1 (caveolae associated protein 1)
- CCDC28B (coiled-coil domain containing 28B)

Gene set: HP_INSULIN_RESISTANCE
Insulin resistance. Increased resistance towards insulin, that is, diminished effectiveness of insulin in reducing blood glucose levels. [https://orcid.org/0000-0002-0736-9199]
Exact source: HP:0000855
